Gene set: MP_BROAD_HEAD
Species: Mus musculus
Database: MSigDB 2026.2.Mm, Mammalian Phenotype Ontology
Description: a greater ear- to -ear distance resulting in the appearance of a wide face and a flattened snout
Exact source: MP:0000346

Members (5):
- Arsb (arylsulfatase B)
- Cilk1 (ciliogenesis associated kinase 1)
- Ctnnb1 (catenin beta 1)
- E2f4 (E2F transcription factor 4)
- Psip1 (PC4 and SFRS1 interacting protein 1)
